Gene set: QR.p(WBbt:0007281)
Species: Caenorhabditis elegans
Database: WormEnrichr library Anatomic Associations WormBase 2018
Set type: genes associated with an anatomical structure

Genes (13):
mig-2 pig-1 mom-5 mig-13 egl-46 lin-32 pry-1 ani-1 cor-1 toe-2 cam-1 ceh-20 unc-40
